# kir2dl1

Organism: Homo sapiens
Source: Harmonizome dataset GeneRIF Biological Term Annotations
Set type: biological term
Association: gene-biological term associations from literature-supported statements describing functions of genes
Measurement: association by literature curation

killer cell immunoglobulin-like receptor, two domains, long cytoplasmic tail, 1. Killer cell immunoglobulin-like receptors (KIRs) are transmembrane glycoproteins expressed by natural killer cells and subsets of T cells. The KIR genes are polymorphic and highly homologous and they are found in a cluster on chromosome 19q13.4 within the 1 Mb leukocyte receptor complex (LRC). The gene content of the KIR gene cluster varies among haplotypes, although several "framework" genes are found in all haplotypes (KIR3DL3, KIR3DP1, KIR3DL4, KIR3DL2). The KIR proteins are classified by the number of extracellular immunoglobulin domains (2D or 3D) and by whether they have a long (L) or short (S) cytoplasmic domain. KIR proteins with the long cytoplasmic domain transduce inhibitory signals upon ligand binding via an immune tyrosine-based inhibitory motif (ITIM), while KIR proteins with the short cytoplasmic domain lack the ITIM motif and instead associate with the TYRO protein tyrosine kinase binding protein to transduce activating signals. The ligands for several KIR proteins are subsets of HLA class I molecules; thus, KIR proteins are thought to play an important role in regulation of the immune response. [provided by RefSeq, Jul 2008] (NCBI Entrez Gene Database, 3802)

Genes (7):
HLA-C, KIR2DL1, KIR2DL2, KIR2DL3, KIR2DS1, KIR2DS2, SVIL
